Transcription factor: Zfp57 (zinc finger protein 57) (part 2 of 4)
Species: Mus musculus
Database: TFLink, small- and large-scale evidence

Targets, continued:
Gns, Map2k6, Ppig, Coch, Dusp11, Lcn9, Tut4, Acacb, Slc13a3, Micall2, Eif1ad, Aamdc, Sla2, Ndufaf2, Ptgdr2, Kcnab2, Commd1, Barx1, Slc35a4, Gk5, Cr2, Nfam1, Trim50, Sidt1, Enkd1,
Kl, Apaf1, Diaph1, Cdk5rap2, Vsig8, Nbl1, Cacna1h, Exosc10, Glis1, Lag3, Hycc1, Srcap, Tyms, Txnip, Wbp2, Snx5, Pkia, Ehmt1, Ralb, Fbrs, Itga11, Abcg2, Sema7a, Xpnpep3, Zmynd19,
Evi2b, Septin3, Ube2q2, St6galnac4, Or2a54, Fdxr, Adam3, Csf1, Tex19.1, Fcgrt, Brap, Zkscan17, 4930402K13Rik, Spdl1, Slc12a5, Srpk2, Mamdc2, Wfdc3, Gnb5, Derl2, Fgf15, Cpxm2, Ankar, Ocm, Acss2,
Fads6, Coro2a, Arl5b, Bcat1, Zfp105, Uba2, Kcnn4, Cd19, Guk1, Camk1, Napb, Zdhhc13, D3Ertd751e, Ptges3, Selenot, Eif4e, Nr0b2, Cel, Ccnyl1, Lypla2, Zmym6, Trim66, Dut, Zfp395, Fgf10,
Pdlim3, Rabgef1, Dsg4, Tmem121b, Aldh1l2, Luc7l, Fbxo9, Oaz2, Eps8l2, Iqch, Stk36, Nxph4, Ccdc71l, Zfp951, Med20, Nrn1l, Aimp2, Cab39l, Dhrs11, Itpkc, Fgd2, Fam72a, Wfdc11, Isg20l2, Ptprr,
Trim10, Tifa, Ttll10, Gm3164, Gimap5, Rims1, Plpp5, Slc35a2, Gm5113, Cybc1, Pofut2, Spg7, Hoxd9, Fbxl13, Ppm1j, Fbxo25, Moap1, Med29, Faap24, Zfp819, Cdh13, Bmf, Uap1l1, Fam234b, Ldb3,
Tma7, Rapsn, Rad17, Tmem132b, Sirpd, Kbtbd3, Pcbp2, Fzr1, Fggy, Nfkbid, Zfp512b, Trps1, Adamts10, Opalin, Gins3, Ccdc71, H2ac1, Pkig, Cenpp, Cox8c, Btg1, Cyp4x1, Spon2, Ctf2, Ins1,
Pkd2l2, Hibadh, Entrep1, Plk5, Dyrk1b, Inpp4a, Neu4, Gli3, Lamc3, Crybg3, Nup37, Mrps2, Zfp866, Recql4, Il31, Ranbp2, Exoc7, Hmgcr, Rbm18, B430218F22Rik, Adgra2, Hunk, Gbf1, Ugp2, Abcf3,
Tmem107, Cbln1, Etv6, Mt3, Def6, Zfp830, Cd160, Cdhr1, Pwwp3b, Cfl2, Traf6, Brd3, Nrap, Nol11, Scd2, Stxbp1, Pradc1, Clpb, Rsl24d1, Apc2, Slit2, Mapk1ip1, Frzb, Lamp2, Tuba1c,
Golga3, Fscn1, Txndc11, Tmco4, Nuak1, Tnni3, Trpm2, Gm10837, Klhl6, Fgd3, Mpdz, Rbmxl1, Mtmr3, Clcn2, Tbc1d25, Rin1, Acsm5, Esp8, Cd164l2, Map1lc3a, Foxn3, Defb19, Terf2, Taar1, Apip,
Rbbp9, Ovca2, Tap1, Ece1, Unc13b, Acsl6, Psmb2, Snrpd3, Mms19, Steap4, Ces1a, Shc3, Gsdma3, Cpd, Shd, Atp6v0d1, Pik3cb, Hdac4, Sds, Lbr, Vim, Zfp988, Mtmr12, Acbd3, Lyar,
Gatad2b, Ugcg, Adhfe1, Ceacam20, Alx1, Coasy, Hnrnpa2b1, Fam184a, Nr2c2, Mamstr, Dok6, Cops7a, Gem, Dhx57, Brox, Ctsd, Fas, Pimreg, Meiob, Plce1, Cip2a, Sdc4, Prdm5, Gadd45g, Il1r2,
Col7a1, Tsen34, Srd5a2, Ufsp2, Psen1, B230307C23Rik, Jup, Tatdn1, Pidd1, Rasal1, Catsper3, Pole4, Eml1, Spock3, Syt7, Piwil1, Dpt, Ivd, Gm21961, Leng8, Pgam5, Adar, Ly6g6c, Parl, Fut9,
Tram1, Ankrd69, Slc29a1, Fam216a, Tead3, Ttc19, Kcnk10, Cenpe, C9, Shisa9, Prr15l, Mia2, Cftr, Tmem68, Pdrg1, Slc68a1, Vgll2, Cul9, Mslnl, Rimbp2, Jade2, Gpcpd1, Hs3st5, Wwc2, Muc3a,
C730034F03Rik, 1700129C05Rik, Dpf1, Gm9945, Mrps31, Man2c1, Cbs, Gpr152, Tmie, Dnmt3b, Gm11037, Dnah7a, Ift57, Pikfyve, Tcp11l1, Plin4, Ldc1, Sync, Ttll7, Crlf3, Epha8, Mgat2, Ciao3, Ptprj, Ttc8,
Sst, Fam186a, Slc25a48, Rem1, Fam217b, Cyp2u1, Ptpn5, Mrpl15, Serpine3, Gal, Zyg11a, Msi1, C2cd2, Gapdhs, Xpo5, Frmd4a, Vangl2, Hipk2, Pex11g, Tsn, Zmym3, Fibp, Hspa4l, Tm9sf1, Fgl1,
Plcb4, Mgp, Prpf19, Ect2l, Rcn3, Aldh6a1, Cd6, Bbs5, Kif18a, Depdc5, Qpctl, Rnf20, Krtap9-1, Derpc, Stmn1, Decr2, Cfap54, Ranbp9, Cryzl1, Zbbx, Gmpr, Polr2c, Cdr2, Kras, Apoc3,
Slc46a1, Slc25a12, Patl2, Npy2r, C1rb, Kctd21, Paqr5, Trbj2-7, Echdc1, Bcan, Rock1, Ehd2, Yeats4, Mynn, Zfp667, Acsbg3, Msantd1, Rnf113a1, Rpusd4, Ccsap, Msantd2, Slc22a7, Sacs, Maea, Cog7,
Kctd15, Tamm41, Bfar, Zfp709, Brsk2, Prm2, Rwdd2a, Cap1, Nadk, Dlat, Spata17, Gmpr2, Rprml, Polh, Ccdc3, Spcs3, Ipo13, Ddx55, Fam185a, Cers6, Dym, Lrrc4, Crybb2, Ankrd12, Tmem179,
Wdr35, Slc12a8, Epc1, Sec22b, Abhd17a, Pdcd11, Fance, Rabggta, Paip2, Star, Zdhhc3, Grk3, Fxyd1, Adm2, Bmal2, Rbks, Phyhd1, Trim7, Homez, Agpat5, Fgf13, Cep250, Ezr, Gm29427, Akap9,
Ankrd6, Xxylt1, Mag, Slc7a10, Tnik, Pla2g3, Ddit4l, Cfap263, Rwdd2b, Adgrb3, Mocs3, Plxnb2, Sdccag8, Ube2l6, Cryaa, Dkk2, Stim1, Lrrc56, Mroh5, Kctd13, Atg10, D630036H23Rik, Matn3, Timm8a1, Ttc14,
Tmem217, Hira, Ctse, Mettl1, Gpt, Gm12888, Prkx, Tmem154, Tent5a, Scand1, Hdlbp, Sp2, Dsp, 7530416G11Rik, Dbil5, Rrp7a, Cyp26a1, Sun3, Rad52, Nvl, Tsku, Folr1, Ankib1, Nnat, Tsks,
Hapln2, Naaa, Igfbp7, Plekhg2, Smim20, Ly75, Oard1, Snx31, Serinc5, Zfp750, Acaa1a, Nkpd1, Rmnd5b, Gprasp3, E2f8, Serbp1, Dnajc17, Sap30, Col4a2, Shroom1, Poc1a, Nsun3, Bcar3, Llgl1, Limch1,
Bmp7, Msc, Cdc25a, Kcnh3, Ldaf1, Fam167b, Cul4b, Cdh11, Arhgap10, Vtn, Cdkl2, Pla2g10, Flvcr1, Ttc23l, Zmym2, Traf7, Arhgap42, Cdca5, Vangl1, Rbm4b, Iglon5, Snx16, Bhlhe41, Cldn1, Ppp1r3g,
Lman2l, Cpne5, Ctdspl2, Igbp1b, Zfp644, Lamtor3, Eeig2, Piezo2, Ube2o, Sardh, Pwwp3a, Wdr81, Usp1, Polr2d, Tbx2, Hspd1, Fxr2, Prkag2, Smdt1, Stimate, Pbld2, Slc68a2, Fam76b, Pelo, Fcer2a,
Spopl, Gsto2, Clybl, Stk31, Igkv14-130, Npepps, Casp9, Uchl1, Slco3a1, Insig2, Kcns1, Thap4, Alyref, Sigirr, Tmem200b, Ruvbl1, Akap8, Hpn, Zc3h12b, Tfb2m, Gnb4, Atxn7l3, Pdlim7, Crtc3, Sgf29,
Gpr68, Olfml3, Spsb4, Lrig3, Cog5, Defb45, Rinl, Rps6ka4, Il27ra, Nup205, Zfp280d, Gm28778, Fcrl5, Gngt2, Coq8a, Gsto1, Plin2, Arl6ip4, Nt5e, Spata32, Cul1, Dclre1a, 4933421I07Rik, Mrc2, Oxct2a,
Emg1, Cyp4b1, Itga2b, Plcd4, Ptcd1, Als2, Myod1, Abcc1, Zbtb2, Dap3, Catsperg1, Fhip2b, C130050O18Rik, Usp47, Rbm39, Bbs7, Mtus1, Ngrn, Lrit1, Crygn, Rrp36, Chd3, Usp34, Nsl1, Carmil3,
Ccdc169, Gm21738, Tomm40, Irak2, Rbm46, Cdc42ep4, Ppp1r15b, Qdpr, Vps54, Snx24, Osbpl2, Zfp458, Mnt, Mis18a, Foxi2, Spdye4a, Tbc1d9b, Ubr4, Dnaaf6, Itpk1, Ajm1, Acot8, 4930503L19Rik, Alg2, Cenpw,
Gm27029, Gan, Il17rb, Acsl1, Lrwd1, Uqcrc2, Slc16a2, Sarm1, Tmem269, Zfp619, Sestd1, Itgb5, Loxl4, Cand2, Gtpbp6, Dbp, Slc25a39, Mtfr1l, Slc34a2, Ppm1a, Galnt9, Tex26, Usp49, Ly6d, Sun1,
Cdh1, Twsg1, Dcp1a, Mex3d, Npffr2, Grk1, Arl4d, Zfp146, Anxa5, Maged1, Pik3c3, C2cd2l, Ap2a2, Lama2, Cyb5a, Gm11214, Tprg1l, Herc3, Mad1l1, Or2t26, Ccdc66, Eef1a2, Cap2, Macrod2, Tpd52l1,
Olig2, Aifm2, A130057D12Rik, Notch1, Col8a2, Syt2, Ankle1, Gm37388, Lims2, Qtgal, Dio1, Chd5, Pknox2, Gcg, Mtarc2, Sgk2, Cadps2, Homer3, Grik3, Morc1, Chst14, Sirpa, Nfia, Rnf217, Rpp21,
Fam76a, Kbtbd2, Top3a, Akt2, Arid1a, Gpld1, Sf3a2, Mnat1, Fam114a1, Ercc2, Smyd2, Defb29, Aldh1a1, Vezf1, Vps16, Clic5, Sri, Ccdc200, Ctps2, Crabp2, Bloc1s1, Gabarap, Triobp, Cdca4, Htr6,
Asic3, Rnf170, Crat, Fan1, Slc16a6, Cenpx, Trnp1, Numa1, Slc25a19, Catsper2, Adamts18, Mindy3, Chit1, Tshr, Cc2d1b, Gnat2, Chrng, Mt-Cyb, Mob1b, E030018B13Rik, Atg9b, Efna3, Cthrc1, Cmtm2a, 9130008F23Rik,
4930408O17Rik, Siral2, Ptrh1, Vps41, Doc2a, Atf7ip, St8sia2, Zfp593os, Srrm2, Pkp3, Nr4a3, Xrcc4, Med24, Gpr156, Mbd6, Preb, Adh7, Yaf2, Reg4, Mettl15, Lratd1, Btbd8, Mmgt2, Cby1, Acsl4,
Mrto4, Pelp1, Psd3, Myog, Grm3, Tec, Rnf144b, Pacrg, Pm20d1, Cop1, Fignl2, Tnfrsf1b, 6330409D20Rik, Coq8b, Adgra1, Defb28, Ctxnd1, Tle2, Snrnp25, Pld6, Mamdc4, Zbtb9, Espl1, Slc24a4, Slc20a1,
Hoxa2, Krt16, Rps18, Clcnkb, L3mbtl1, Htra3, Alkbh3, Hip1, Rbm28, Ttl, Rplp2, Fam241a, Fat1, Uevld, Swi5, Slc1a7, Hypk, Syt8, Tal1, Sema6b, Fpgs, Elovl3, Wipi1, Gpank1, St3gal4,
Prss36, Doc2b, Vps72, Otub1, Ddit3, Rcc1l, Pex5, Fabp3, Xkr4, Stac, Sart3, Upk1b, Xylt2, Scrt1, Rhbdd3, Ramacl, Gm14403, Crebl2, Anxa3, Tekt1, Cenpf, Tram2, Stard9, Rab25, Nfib,
Lmna, Nemp1, Vrtn, Tpp2, Slc8b1, Kptn, Sec61a1, Pla2g12a, Slc15a2, Mgme1, Gtf2f1, 9130230L23Rik, Cd70, Fbxl5, Zfp827, Thsd7b, Acadvl, Zkscan3, Il9r, Pcnx4, Trp53i13, Supt7l, Usp25, Narf, Mapkap1,
Rbfox3, Obscn, Mlf1, Hcrtr1, Spaca1, Zfyve16, Lypd6, Helz2, Stip1, Daam2, Osbpl1a, Tbl1xr1, Slfn8, Pabpc6, Gria4, Dusp12, Khnyn, Ppef2, 4933427D14Rik, Tmc5, Rpl24, Hlcs, Nudt3, Tmem65, Ppp2r5b,
Dynlrb1, Mrps14, Ophn1, Zfp40, Osmr, Gab3, Ss18l1, Mapkapk3, Tnrc18, Srd5a1, Gm9837, Ccdc73, Bscl2, Sypl1, Amer3, Lrp3, Oprd1, Pnpla7, Myorg, Dnph1, Senp6, Triqk, Cep170b, Ddc, Arhgap30,
Snx30, Saxo1, Cysrt1, Zc3h15, 5730522E02Rik, Akap5, Cdca7, Il17f, Sbds, Steap2, Dagla, Usp37, Or52n4, Ankrd13d, Aldh1l1, Wdr19, Mrpl36, Cdh2, Snap47, Cenps, Gtf2a1, Arhgef7, 4930447C04Rik, Hrh1, Arg1,
Adap2, Matr3, Zfp354a, Tbk1, Arfgef2, Asap1, Slc9a2, Syce2, AW554918, Cib4, Zfp92, P2rx4, Icmt, Igsf9b, Slc30a2, Tmem67, Adam17, Bmpr1b, 5730507C01Rik, Dbnl, Apoa5, Kcnj3, Mtnap1, Chd7, Tns3,
Ndufaf8, Mboat1, Srp19, Ly6g5c, Rfc5, Drc3, Rbm14, Degs1, Rps6ka3, 4921524L21Rik, Fra10ac1, Abcb1b, Rps6kb2, Alg8, Thrap3, Gpsm1, Spc24, Ywhah, Lrtm2, Spaca9, Hnrnpm, Hrob, Ndufs7, Rida, Kcnmb4,
Taf15, Spred3, Zfp316, Qrsl1, Scamp3, Sh3glb2, Prss35, Erich2, Trim41, Il4i1, Rgs11, Ankrd37, Ptpn12, Slc44a2, Lyve1, Sfrp2, Cacna2d4, Fbxl7, Klc1, Snai3, Tmem196, Snx15, Oxct2b, Yes1, Chchd4,
Eef1akmt1, Ndufa6, Grm8, Fzd4, Zcchc10, Siglec15, Myo15a, Nmral1, Hars1, Slc25a22, Cfap44, Itgb6, Trpm3, Cul7, Asz1, Ap2s1, Polr3b, Klc3, Ndfip2, Nufip2, Pias4, Ager, Snx10, Cnrip1, Taf7l2,
Ccdc92, Slc5a5, Tmprss7, Mettl24, Clpsl2, Atp2a1, Arhgap25, Dpy30, Zbtb34, Ccdc34, Notch3, Pgr15l, Frmpd1, Mrpl12, Nrbp1, Kmt2b, Ca14, Extl2, Napa, Cd84, Scnn1g, Trmt61a, Pitpnm3, Tmem64, H2ac20,
Utp6, Hells, Zcchc2, Stat6, Eri2, Pth1r, Nsun7, Gfra4, Usp16, Wac, Mrps18c, C1qa, Tent4b, Wsb1, Cd244a, Foxred1, Resf1, Creld1, Ugdh, Cops5, Ttll13, Clcn6, Asphd1, Psmd5, Lbp,
Ccdc112, Ido2, Scara5, Amz2, Sqor, Ang, Eif3d, Rpl39l, Fndc4, Sall3, Smarcb1, Lmbrd1, Ido1, Rnf32, Mtor, Mtnd6, Psmd8, Gigyf2, Swt1, Cbr4, Batf3, Phb2, Tssk2, Bacc1, Cela3b,
Ncf4, Slc6a15, Fech, Rpl28, Socs1, Pja1, Frrs1l, Gabra4, Stk32b, Vgf, Igsf10, Dcakd, Naa20, Cntln, Depp1, Daxx, Entpd2, Invs, Galnt15, Mturn, Hmgb1, Ano6, Sptan1, Sppl2b, Klhdc10,
Sphk1, Kank4, Slc15a4, Ppp1r15a, Odr4, Gm5627, Synpo2l, Padi3, Npl, AK157302, 1700001O22Rik, Mesp2, Cbx8, Pigyl, Ten1, Kif6, Arv1, Fbxo10, Pigm, Zc2hc1c, Arhgap6, Cxcl1, Timm17a, Cav1, Zc2hc1a,
Trim46, Il12rb2, Akt1, Lrrc61, Wdr3, Pgm5, Prss47, Gm9955, Rabgap1, Fez1, Wfdc5, Mipol1, Xntrpc, Grik1, Mpz, Cul4a, Sema3g, Epha7, Minpp1, Sowahd, Dhx58, Pdk2, Slc39a13, Lsp1, Id4,
Tmem161a, Rassf8, Hmgn3, Ncbp2, Haghl, Tmbim4, Gale, Smim7, Gprin3, Tbc1d1, Mrps25, Med13l, Nkain3, Ythdf2, Ptms, Ttc28, Arhgef12, Smim14, Dhx34, Acaa1b, Larp1b, Leprot, Nr4a2, Ano7, Smchd1,
Zbtb20, Kif14, Emx2, Dram1, Kif26b, Ms4a20, Niban1, Pus7l, Nifk, Eif4h, Npdc1, Cacna1e, Actr1b, Lipt1, Aatk, Smg6, Rpl27, Mettl22, B3gnt8, Tsnaxip1, Kcnab3, Ccdc59, Zdhhc6, Parn, Med14,
Tbccd1, Zfp707, Arhgap26, Snx22, Ext2, Smyd4, Vopp1, Anapc7, Ndrg3, Slit1, Slc5a4a, Alpk3, Zfp706, Cep164, Ttc21a, Gorab, Slc25a25, Stac2, Eef1akmt2, Osgep, Fhad1, Raly, Vwa1, Slc22a27, Cnot12,
Pwp1, Ank, Brpf3, Mpped2, Trgv2, Syt14, Oxsm, Bet1l, Srsf9, 3110082J24Rik, Eif2b1, Exosc9, Nxph1, Coa4, Ntn1, Cenpa, Rbm48, Golm1, Zscan2, Prokr1, Cped1, C1d, Ahnak, Garin3, Plppr4,
Lsm3, Thsd4, Slc6a9, Cnep1r1, Rccd1, Eef1akmt4, Slc29a3, Large1, Adgrg1, Rex1bd, Htra1, Trim15, Krtap26-1, Fgf18, Cox11, Jph2, Nr2f1, Gstcd, Slc31a2, Cdk2, Ssu2, Fam161a, Hyal1, Drd1, Spsb1,
Smurf2, Limk2, Gm10382, Antkmt, Il4ra, Ppm1l, Sntg2, Gata2, Mlph, Art3, Nup210, Gm28308, Mfsd2b, Mcee, Plekhb2, Birc5, Lsm7, Kcnj14, Ada, Hapln4, Dpy19l1, Nab2, Dsc1, Rtn4ip1, Caskin1,
Srrm1, Bltp1, Serinc4, Tpm2, BC106179, Mettl25, Itih4, Jmjd8, Tns4, Fank1, Smok2a, Nt5c3b, Srsf11, Gm2897, Cryge, Aste1, Pex16, Btbd7, Ccdc40, Sfmbt2, Slc25a54, Atg101, Hs2st1, Tshz3, Ppp1r12b,
Gsdmd, Srsf10, Ccs, Itgav, Hsd17b4, Man2b2, Rab24, Pard3, Plin5, Wfdc10, Cyp8b1, Rarg, Vstm2a, Rad1, Ankrd60, Capn9, Ctnnb1, Fam110c, Dlg3, Brinp2, Dlgap4, Zfp12, St3gal2, Kctd10, Rffl,
Clmn, Psmg3, Gtf3a, Mest, Rgs6, Gm17087, Usp46, Chpf, Tmem42, Serpinb5, Cntnap2, Fam124a, Arf3, Actr10, Ccdc42, Heatr1, Mtfp1, Vamp2, Baiap3, Psmd9, Kcng1, Ccnt1, Lsm1, Itga4, Atp6v1d,
Ms4a4c, Slc15a5, Plcd1, Grb2, Pnisr, Ppfibp2, Ccdc122, Ephb4, Cers2, Rassf2, Spart, Prlh, Ccdc92b, Zbtb48, Tlcd1, Dnajc13, Macf1, Proz, Foxr1, Siglecg, Syn1, Actr3b, Aqr, Cyp46a1, Lgi4,
Erlin2, Nf1, Fkbp1b, Ndufb9, Dhtkd1, Vps37b, Wnt9b, Gcc1, Wnt5a, Sae1, Aagab, Or5ac25, Wnt7a, Ifi30, Fchsd1, Taz, Ap1b1, Pigw, Pdap1, Zfp697, Rnf38, Orc6, Edil3, Marchf2, Socs4,
Atxn3, Furin, Dnah14, Epha5, Htr1b, Kdelr3, Cacna2d3, Avpr1b, Ccne1, Dhrs7c, Nln, Cln8, Gpr139, Cnot2, Adat2, Ift80, Ahdc1, Slc13a4, Slc35h1, Wfdc21, Rgp1, Or10a3m, St6gal2, Marveld3, Marchf9,
Aurkaip1, Zbtb11, Tspyl3, Ppp1r3e, Ptger1, Capzb, Ap5m1, Rnf220, Mrgpra6, Nebl, Cimip2b, Pnma3, Odad2, Cachd1, Akap13, Calm1, Lrp4, Pamr1, Cpe, Rnf215, Rab5if, Eaf1, Cnih4, Prr7, Gm4131,
Xrcc3, Asic1, Tyrobp, Cyrib, Pan3, Kdelr2, 4930558K02Rik, Pde3b, Cfap20dc, Ndufb11, Galnt2, Zhx3, Epc2, S100a10, Ca9, Mucl3, Ech1, Srrm4, Pdpn, Atp6v1b2, Mrpl42, Lima1, Naxd, Dbndd2, Tzmp1,
Jhy, Rcan2, Mprip, 3100002H09Rik, Tbc1d5, Aldh3b1, Gm29394, Rcor2, Alad, Pcdh1, Cnksr1, Usp22, Mtg1, Sema3b, Aldoart2, Tgoln1, Slc5a2, Zfp142, Padi4, Mybph, Taok1, Abca1, Prkcz, Kcnt2, Ccdc102a,
Ift54, Kat14, Epn1, Ccdc68, Il20rb, Fv1, Crygc, Zfp566, Ddah2, Ca13, Bicral, Setd1a, Trim32, Siglec5, Naif1, Ttn, Sec23ip, Ube2d1, Scube2, Mzt2, Itgad, Schip1, Or5p56, Eci2, Osgin2,
Vps26a, Dok4, Cdkn2c, Chst10, Atad3a, Rab12, Dst, Gm9903, Tax1bp3, Igf2r, Plekhf1, Mobp, Gm26920, Osr1, Ralgps1, Siah1a, Gucy1a1, 2210016L21Rik, Ppp4r4, Mif4gd, Tmem14c, Rtl4, C1qtnf7, Ccdc141, Pabpc1,
Sack1f, Pla2g4f, Map7d1, Bloc1s3, Ppp2r5a, Dipk2a, Ap4e1, Tdrd9, Sh2d7, Cntnap1, Chmp5, Ptch1, Thoc2l, Cdc14b, Serf1, Ring1, Ppcs, Lypd5, Slc41a2, Fgf17, Slc15a1, Ecm1, Lhfpl3, Lrrtm3, Ruvbl2,
2200002J24Rik, Cope, Zswim3, Zfp518b, B3galnt2, Ets2, D330020A13Rik, Cpped1, Exosc2, Macrod1, Elp1, Camk2n2, Cilp2, Afap1l2, Trim44, Pacsin3, Golt1b, Atxn7l2, Ints7, Fam78a, Lrrc7, Zfp120, Tmem256, Ifna13, Sec23b,
Ccser1, Ift25, Sema5a, Klc4, Mvk, Pcsk1n, Sdha, Enah, Gm10720, Frmd4b, Lrrc59, Ncoa7, Serpina11, Clec10a, Rbfox2, Foxq1, Rfxap, Gm9922, Spata21, Chn2, Rsrc1, Xrra1, Slc7a7, Zim1, Nr1h3,
Tmem247, Zfp956, Cend1, Ppt2, Spry2, Ctbp2, Zfp354b, Crip2, Grm2, Myl9, Fbxl14, Obsl1, Prdm14, Acbd4, Pla2g2c, Diaph3, Txnl1, Cog8, Eya2, Idi1, Cttn, Ahctf1, Csrnp2, Mdh2, Chad,
Sack1b, Glb1l2, Lpar3, Pitx2, Ing4, Aipl1, Vps50, Mmp17, Gpr17, Kcnh4, Apol6, Bpifa6, Alg11, B4galt5, Eif4b, Tktl2, Pak1ip1, Akr1c19, Sftpb, Nat8f1, Nde1, Aurka, Vmo1, Donson, Arfrp1,
Tmem8b, Gnl3, Pcnx2, Ghrhr, Gpbp1l1, Ankrd42, Cyhr1, Tmem273, Rabepk, Fasn, Glrb, Lrp2, Plekhm3, Samd1, Clcn3, Pim2, Phf20l1, Tns2, Spag6, Ndufaf3, Itgb4, Ccser2, Mrps35, Slc33a1, Sema3c,
Tex15, Wdr82, Ubac1, Arl8a, 4930438A08Rik, Znhit3, Eps15l1, Cbx4, Cibar1, Rprd1b, Sorcs2, Sfxn3, Pld3, Ulk3, Mcoln3, Cebpb, Ctdp1, Bpifa1, Sec63, Zfand2a, Dnase1l2, Mtbp, Mex3b, Phtf2, Pi4kb,
Snx29, Nipa2, Tmem240, Myo1h, F2rl3, Rap1b, Fam234a, Krt34, Sos2, Aifm1, Bend4, Atg5lrt, Ncapg, Pebp1, Entpd8, Lrrc27, Gm9978, Kdm8, Cavin2, Fam13a, Csmd1, Lin9, Tex21, Zfp957, Sertad3,
Dxo, Slc6a16, Ninl, Rassf1, B4gat1, Aldh1a2, Plcb2, Orai2, Faap100, Pxk, Sv2b, AA474408, Zfp641, Gcnt2, Homer2, Heg1, Rhcg, Kidins220, Sar1a, Trnt1, Disc1, Gsg1l2, Dnal4, Wdr1, Tmem151b,
Wscd2, Pdgfra, Spp2, Sp7, Lcmt2, Dus4l, Rhou, Far1, Elavl1, Pus3, Miga2, Gxylt2, D430019H16Rik, Map7d2, Yipf2, Irx4, Pla2g4e, Ptcd2, Sipa1l1, Stx18, Palm3, Pdk1, Nsd3, Dhdh, Fkbp8,
Mtx2, Pik3r5, Esr1, Tmed2, Hnf1a, Prm1, Ssbp1, Fbxo44, Matcap1, Scube1, Prkar1a, Nisch, Junb, Bdh1, Dlx2, Rnf166, Gm5089, Anapc10, Atrip, Rasl11b, Apoc4, Ankrd13c, Scara3, Nfrkb, Fam219a,
Tmem140, Sgsm3, Acin1, Gcn1, Pbp2, Prkaca, Ecd, Fbxo11, Rdh5, Nceh1, Lepr, Calm3, Mrpl19, Ice2, Uba7, Ydjc, Sdr9c7, Dpp6, Tab2, Erc1, Prkag3, Fezf2, Cib3, Mdga1, Klk6,
Septin5, Hspa1l, Tceal6, Ghrh, H2ab1, Banp, Adamtsl2, L2hgdh, Sympk, C1qtnf2, Acat3, Coil, Zfp354c, Tmem95, Sbk1, Fancg, Mafk, Fbxl3, Kdm2b, Slc5a9, Tdrd12, Tbl3, 2810021J22Rik, Scx, Rab3ip,
Cluh, Mrm2, Gm6812, Zcchc8, Eif2b2, Atp7b, Fads3, Zbtb45, Fhod1, Gtpbp2, Rapgefl1, Aplnr, Wdr38, Shox2, Vpreb1b, Cdc37, Acvr1b, Prkaa2, Actn4, Inpp5a, Nck2, Fcgr3, Tmem229b, Slc25a21, Calml3,
Tle6, Ywhaz, Opa3, Lap3, Miga1, Grpel1, Ttc1, Ppia, Abcd3, Zfp668, Trappc12, Asap2, Ptbp2, Fbxo32, Sgca, Anapc4, Ube3b, Fbxl9, Ly6g6g, Col5a1, H1f4, Ppp1r16b, Vamp1, Pip5k1b, Crkl,
Rnf14, Fbxw10, H2-T5, Dcdc2c, Scn9a, Fscn2, Psmc3ip, Lrrc15, Gm10722, Sall4, B3gat2, Pask, Rnf138rt1, Cpeb3, Prdm6, Nktr, Selplg, Spag11, Mrpl53, Sez6, Guca2a, Eef2, Acad12, Timm23, Fam13c,
Ribc2, Rhbdl3, H2-DMa, Tnks2, Trmt1l, Usp35, Specc1, Ewsr1, Fhl3, Dsc3, Edc3, Serinc2, Stk11ip, Klhl22, Gpat2, Arhgef37, Alcam, Rcsd1, Maip1, Mterf3, Dvl1, Gscdt, Shisal1, Nat8f4, Sox17,
Chmp3, Rab1b, Nop2, Dnaaf5, Col18a1, Rbms3, Smox, 6030469F06Rik, Lin37, Bend6, Rims4, Gm5464, Gm12695, Taf9b, Art4, Ttc16, Rnf126, Rasgef1c, Fads2, Snx19, Vmn1r202, L3hypdh, Tmcc1, Efhd1, Cxcr5,
Ino80, Stxbp5, Aif1l, Supt5, Eno1, Cd3g, Cyp26b1, Slc3a2, Rapgef3, Fktn, Fgf5, Eif3e, St6galnac5, Cab39, Marchf8, Gpr83, Tube1, Fxyd7, Trib1, Klf4, Btbd2, Brpf1, Armc8, Wdr25, Qser1,
Dchs2, Zfp865, Uri1, Src, Gm28374, Eya1, Il16, Pcdh11x, Dync1i1, Tmem275, Soat1, Xirp2, Rab11b, Zfp346, Spag7, 9230106D20Rik, Sp3, Ccdc150, Igf2bp2, Trim24, Tax1bp1, Myo1g, Sdhaf4, Romo1, Hmbox1,
Dennd5a, Arhgap45, Dnaaf4, Cdk1, Slc38a11, Mapre1, Vwa3a, Slain1, Fmn2, Rwdd3, Atg3, Fam229b, Paqr7, Stom, Stx8, Klkb1, Chrna3, Maml3, Pcbd2, Hsdl2, Tmem271rt, Clip2, Lhfpl6, Sstr2, Ginm1,
Tex264, Ppp2ca, Krtap5-3, Setd2, Pole, Kcnj8, Snu13, Srsf1, Fkbp1a, Gm20479, Procr, Gm21886, Wfdc12, Tapt1, Rpl4, Mmp16, Col20a1, Slc22a23, Ptov1, Gata3os, Doc2g, Pid1, Fgfr4, Akap17b, Grhl2,
Gde1, Tmed9, Mief1, Gle1, Ranbp1, Dscc1, Rasl10a, Srsf6, Gas7, Tmx4, Arhgef10l, Ehmt2, Rce1, Msl1, Ccn2, Sycp2l, Ror2, Supt16, Csnk1e, Tcf12, Pabir1, Plch2, Zpr1, Tspan4, Ripply2,
Ntng2, Mas1, Timm22, Zfp385b, Ppfia1, Ppp3cc, Fam98c, Ints2, Tlcd3a, Susd4, Abtb2, Spin4, Gpr3, Sh3glb1, Mpo, Gdap1l1, Vps18, Shc1, Pik3r4, Amd1, Eif5a, Myt1l, Pcca, Carhsp1, Tmem91,
Mpp2, Stk25, Hnf4a, Tdh, Ceacam12, Mpzl1, Nckap5l, Bend5, Krt76, Dnajc8, Dntt, Mrpl30, G0s2, Tmem126a, Gm10717, Yipf1, Dnajc25, Anln, Polrmt, Syt12, Bckdhb, Arfgap2, Zfp513, Hnrnph3, Ramac,
Il18rap, Arsg, Usp13, Asb10, Atp2b1, Plscr3, Slc22a21, Pla2g15, Nudcd2, Pfkl, Atp8b2, Apoc1, Htr1f, Sir2l1, Slc23a3, Psmd12, Abi2, Muc20, Swsap1, Popdc2, Znrd2, Gpc5, Qtman, Slc24a5, Rnf115,
Sptb, Etfrf1, Inhca, Upb1, Cldn18, Miip, Atic, Arhgef1, Mtss1, Ints5, Bend7, Dnajc1, Vps51, Cadm1, Pex10, Hdhd2, Edem2, Ptrh2, Gnpda1, 8030474K03Rik, Unc5a, Slc6a13, Gramd1b, Sp9, Zpld2,
Nomo1, Gramd1a, Kcnd2, Wdr37, Ptpn11, Scn5a, Prc1, Chd4, Etfdh, Rad51ap2, Rpn2, Katnal2, Kcp, Zfyve9, Klf11, Nck1, Rai14, Ddhd2, Nobox, Mief2, Acad9, Senp7, Whrn, A730061H03Rik, Pitrm1,
Ppp2r2d, Map3k10, Tcf3, Gucd1, Tspan6, Ndufb4, Aatf, Tirap, Pomgnt1, Cit, Lypd2, Pf4, Nelfa, Ndufb3, Clstn1, Ctsj, Psen2, Slc1a1, Kiss1, Trp53bp1, Zmynd10, Ndufs2, Or7a35, Kcnb1, Scmh1,
Rpl36a, Mob2, Ppp2r5e, Ppil2, Tbc1d2, Esyt2, Plekhh3, Tac2, Mettl21a, Ppib, Sec14l2, Apcdd1, Gins2, Snrpb, Pigg, Slc25a16, Plxdc1, Krtap15-1, Phospho2, Tceal7, Gcnt7, Tjp1, Col24a1, Epo, Pcdh18,
Myocos, Ttll4, Mansc1, Tesk1, Col25a1, Gcnt1, Lrriq4, Tent2, Myo18a, Nmbr, Zfp551, Ro60, Usp27x, Wdr47, AB124611, Ccdc77, Oas2, Gpd1l, Nol10, Prkcd, Gm42674, Phf14, Adgrb1, Gnl1, Ccr8,
Tex10, Rrad, Tnpo3, Cdc5l, Naa16, Mnd1, Mylk3, Adamts2, 9130213A22Rik, Ifih1, Mctp2, Mfrp, Nars2, Acvr2a, Fbxw8, Tfam, Abhd10, Dalrd3, Zfp7, Rasl12, Trim23, Zc3hc1, Zhx2, Abca13, Lrba,
Abcb8, Timm10, Rgl3, Chst9, Heyl, Hltf, Jcad, Plag1, Gtf2h1, Rtca, Pglyrp2, Ubald2, Xpo1, Zfp618, Xpo7, Ovol1, Kcna7, Nkx2-2, Tnfaip8l1, Hipk3, Trnau1ap, Rnf208, Rundc3b, Efcab6, Fam162a,
Palmd, Map3k2, Tob2, Sufu, Ferry3, Prdm16, Cep112, Arhgef40, Wfdc2, Podn, Tmeff2, Mov10l1, Dad1, Hfm1, Mknk1, Bpi, Ush1g, Pigr, Plod2, Abca5, Nr1i3, Calhm2, Krtap12-23, Rab29, F5,
Smad7, Alas1, Spty2d1, Galr2, Tra2a, Xab2, Lgals3, Myom2, Dock4, Parg, Dhodh, Bag4, Casp6, Adamts20, Fahd2a, Aoc1l1, Plppr3, Tstd2, Myh4, Rundc3a, Taf9, Mrpl55, Enoph1, Rab11fip2, Mip,
Sharpin, Acadsb, Zfp384, Snph, H2bc1, Ccdc9, Mindy1, Zfp94, Zfp93, Mus81, Maml2, Etnppl, Vps35l, Cyp2j11, Myh13, Bckdha, Nop58, Tcf4, Scaf4, Tssk4, Calcb, Btg2, Nagk, Ascl4, Nol12,
Lrrc51, Camsap1, Mpst, Grin2d, Tfpi2, Slc7a6, Psip1, Bst2, Atp13a2, 9530068E07Rik, Sim2, Pnpla2, Mphosph10, Srgap2, Plaat1, Fh1, Tmem41b, Sec61a2, Nsa2, Kcnj16, Gm826, Gdi2, Rock2, Nek2, Phka1,
Nckap5, Gramd4, Tcof1, Mfsd2a, Asphd2, P2rx1, Vasp, Tpm1, Pramel1, Tln1, Arid3a, Slc37a2, Tmem248, Agk, Ube2e1, Prickle3, Trbj2-5, Apbb1ip, Septin7, Tigar, Prrt1b, Veph1, Mdm2, Aasdhppt, Paqr9,
Pram1, Nle1, Ddx27, Rnf7, Zfp287, Ttll11, Rfc2, Cp, Nol4l, Ralgps2, Panx2, Adgre5, Tyw1, Tmem47, Pigu, Usp19, Camsap2, Prmt9, Kifbp, Rasl11a, Pak6, Pip4k2a, Atp8b1, Fam168b, E030030I06Rik,
Tyw3, Kmt5a, Rnf5, Gm7324, Bank1, Adsl, Mrpl3, Pih1d1, Nfkbil1, Selp, Cd200, Crocc, Cyp1a1, Tsga10ip, Cry2, Jph3, Gm21985, Prob1, Dusp7, Styx, Gpn1, Cmtr2, Tsen54, Smpd3, Ube2s,
A4galt, Naglu, Prr3, Stxbp4, Gm7008, Mlxip, Cplane1, Klf2, Msln, Lca5, Tmem120a, Plekhg3, Zdhhc14, Pfn2, Plcl2, 2010109A12Rik, Stau1, Rpusd1, Bri3bp, Krt9, Cbr2, Vmn1r215, Vav2, Tdp1, Calb1,
Phox2a, Krt40, Themis2, Ebf3, Anapc1, Tsacc, Orai1, Smpd2, Cuta, Lmnb2, Magel2, Ube2q2l, Kcnq5, Hoxd3, Drg2, Adcy8, Msmo1, Gin1, Comtd1, Xkr5, Fbxo24, Dcun1d4, Sec24b, Map4k4, Epb41l4a,
Hand1, Tox4, Mcm6, Pcdhac1, Grid2, Selenoi, Slc37a4, Prkaa1, Adamtsl3, Srsf12, Or10ad1b, Dnajb4, Fibcd1, Insig1, Mcm3ap, Ifi44l, Hagh, Pth2r, Telo2, Ngef, Ndufs3, Rab27a, Lclat1, Uimc1, Plcxd3,
Tpm3, P4ha1, Nptxr, Dand5, Btbd9, Fam120a, Mcf2l, Tmem106c, Ube2r2, Slc25a1, Tango2, Atp1a3, Fut7, Atrnl1, Klhl7, Srprb, Tjp3, Foxp2, Krtap19-9b, Dnah9, Pacrgl, Rab5c, Lair1, Wdr24, Klf7,
Map2, Atf1, Il21r, Il20ra, Idh3g, Ttll12, Lif, Hint3, Polr2f, Sdf4, Taf1c, Adcyap1r1, Gabarapl2, Slirp, Zfp276, Gcdh, Trmt2a, Rps15a, Myh11, Tmc6, Ankrd9, Pcgf3, Relb, Yy1, Gcgr,
Lipa, Aar2, Hpcal4, Elf4, Ncoa1, Fn3k, Gnpda2, Lmtk3, Zfp248, Gatc, Tdrkh, Ppan, Tesk2, Cidea, Scn2a, Acy1, Rsph1, Vdac2, Tbc1d31, Cyp20a1, Efhc1, Sh3bp5, Cspg5, Ltb, Ggt5,
Myh7b, Spata33, Lat2, Gm21981, Wfdc13, Trappc13, Pomc, Ubfd1, Fubp3, Cse1l, Trpc2, Trim13, Sumf1, Smc5, Tacc3, Elmo2, Rapgef2, Dhx40, Prss21, Prkca, Acd, Ccnjl, Rps6ka5, Vwf, Agpat4,
Myl4, Arih2, Gm1123, Pde1a, Ascc3, Cpa1, Napepld, Ndnf, Dlg2, Slc43a1, Pde11a, Rassf7, Med12, Mpv17l, Nr2e3, Satb1, Gm26938, Tmem147, Zfp710, Cln6, Podxl, Rhof, Pm20d2, Slc25a13, Trabd,
Mib2, Ccm2l, Taf5l, Rps27l, Hs3st3b1, Ankrd45, Atp9a, Krt17, Duoxa1, Fbf1, Trappc9, Phactr1, Mrps24, Ska3, Rpl29, Tsr3, Tspo, Dhx37, Coq10b, Mmp23, Rasa4, Actn3, Ufl1, Ppp2r1a, Cdan1,
Sntg1, Susd3, Gpx7, Hk2, Aig1, Ube2i, Msh4, Afg2a, Lrp1, Gpat3, Rwdd4a, Acrv1, Cpsf1, Utp4, Cdk18, Nhlrc2, Dhx35, Ggcx, Prdm15, Tbc1d9, Ikbkb, Nalf1, Aco2, Dok7, Nkain4,
Dnajc16, Gm6034, Nt5m, P2rx7, Gpam, Cyth1, Wdpcp, Prss38, Knop1, Nelfcd, Arap2, Slc75a1, Kcnh7, Lhx3, Snrpa, Rad51, Morf4l2, Fto, Vps52, Trappc3, Cep95, Rpia, Areg, Ppp1r14bl, Pbld1,
Lrig2, Med18, Tmem210, Wif1, Col3a1, Arhgap18, Mecr, Agtpbp1, Actg1, Ints11, Tmtc2, Ints3, Tmbim1, Mrpl23, St7l, Ddn, Brd1, Ptprs, Pomt1, Itpr3, Limk1, Zc3h3, Gas2, Zfp28, Hrh3
